Organism: Mus musculus
Source: Mouse Genome Informatics, Mammalian Phenotype annotations of single-gene genotypes
Further genes annotated only to more specific terms: 355

Genes whose perturbation gives this phenotype (29):
- Pcsk5 (proprotein convertase subtilisin/kexin type 5): Pcsk5<vcc>/Pcsk5<vcc> PMID:18519639; Pcsk5<tm2.1Prat>/Pcsk5<vcc> PMID:18519639
- Ift27 (intraflagellar transport 27): Ift27<tm1b(EUCOMM)Hmgu>/Ift27<tm1b(EUCOMM)Hmgu> PMID:25446516
- Tbx1 (T-box 1): Tbx1<tm1Bld>/Tbx1<+> PMID:22921202
- lgl (legless): lgl/lgl PMID:3406741
- Hic1 (hypermethylated in cancer 1): Hic1<tm1Sbb>/Hic1<tm1Sbb> PMID:10655551
- Zfp950 (zinc finger protein 950): Zfp950<Gt(ROSA)76Sor>/Zfp950<Gt(ROSA)76Sor> PMID:17143286
- Gdf11 (growth differentiation factor 11): Gdf11<tm1Sjl>/Gdf11<tm1Sjl> PMID:10391213
- Dlx6 (distal-less homeobox 6): Dlx5/Dlx6<tm1Levi>/Dlx5/Dlx6<tm1Levi> PMID:12434331
- Arid5b (AT-rich interaction domain 5B): Arid5b<Gt(ROSA)75Sor>/Arid5b<Gt(ROSA)75Sor> PMID:17143286
- Csrnp1 (cysteine-serine-rich nuclear protein 1): Csrnp1<Gt(ROSA)80Sor>/Csrnp1<Gt(ROSA)80Sor> PMID:17143286
- Nosip (nitric oxide synthase interacting protein): Nosip<Gt(OST138992)Lex>/Nosip<Gt(OST138992)Lex> PMID:25546391
- Sp8 (trans-acting transcription factor 8): Sp8<tm1Aman>/Sp8<tm1Aman> PMID:14597661
- Satb2 (special AT-rich sequence binding protein 2): Satb2<tm1Rug>/Satb2<tm1Rug> PMID:16751105
- Fgf10 (fibroblast growth factor 10): Fgf10<tm1Wss>/Fgf10<tm1Wss> PMID:15199404
- Sostdc1 (sclerostin domain containing 1): Sostdc1<shk>/Sostdc1<shk>
- Fgfr2 (fibroblast growth factor receptor 2): Fgfr2<tm1.1Dsn>/Fgfr2<tm1.1Dsn> PMID:15199404
- Dlx5 (distal-less homeobox 5): Dlx5/Dlx6<tm1Levi>/Dlx5/Dlx6<tm1Levi> PMID:12434331
- Apaf1 (apoptotic peptidase activating factor 1): Apaf1<tm1Her>/Apaf1<tm1Her> PMID:10656767
- Msx1 (msh homeobox 1): Msx1<tm1Bero>/Msx1<tm1Bero> PMID:9256350
- Tiparp (TCDD-inducible poly(ADP-ribose) polymerase): Tiparp<Gt(ROSA)79Sor>/Tiparp<Gt(ROSA)79Sor> PMID:17143286
- Tll1 (tolloid-like): Tll1<b2b2476Clo>/Tll1<b2b2476Clo>
- Tshz1 (teashirt zinc finger family member 1): Tshz1<tm1Core>/Tshz1<tm1Core> PMID:17586487
- Otx2 (orthodenticle homeobox 2): Otx2<tm1Sia>/Otx2<+> PMID:7590242
- Rpgrip1l (Rpgrip1-like): Rpgrip1l<tm1a(EUCOMM)Wtsi>/Rpgrip1l<tm1a(EUCOMM)Wtsi>
- Krt5 (keratin 5): Krt5<tm1Tmm>/Krt5<tm1Tmm> PMID:11408584
- Ednra (endothelin receptor type A): Ednra<tm1Ywa>/Ednra<tm1Ywa> PMID:9449664
- Sim2 (single-minded family bHLH transcription factor 2): Sim2<tm1Shmb>/Sim2<tm1Shmb> PMID:12203729
- Rax (retina and anterior neural fold homeobox): Rax<tm1Mjam>/Rax<tm1Mjam> PMID:16850473
- Csgalnact1 (chondroitin sulfate N-acetylgalactosaminyltransferase 1): Csgalnact1<tm1.1Migar>/Csgalnact1<tm1.1Migar> PMID:30459452

Phenotype: abnormal palate morphology
any structural anomaly of the roof of the mouth in vertebrates formed anteriorly by a bony projection of the upper jaw (hard palate) and posteriorly by the fold of connective tissue (soft palate)
Identifier: MP:0003755
Parent terms: is a abnormal mouth morphology; is a abnormal digestive system morphology
Child terms with annotated genes: cleft palate (349); high palate (1); narrow palate (1); arched palate (1); abnormal palatal length (5); abnormal palate development (134); abnormal primary palate morphology (4); abnormal secondary palate morphology (170)
